Organism: Homo sapiens
Source: Enrichr library Cancer Cell Line Encyclopedia
Set type: genes highly expressed in a cancer cell line relative to other lines
Resource: https://portals.broadinstitute.org/ccle/home

Genes (109):
- ABCD4 (ATP binding cassette subfamily D member 4)
- ACTRT2 (actin related protein T2)
- ADAMTS6 (ADAM metallopeptidase with thrombospondin type 1 motif 6)
- AGXT2 (alanine--glyoxylate aminotransferase 2)
- ALKAL2 (ALK and LTK ligand 2)
- AMPD3 (adenosine monophosphate deaminase 3)
- ASTN1 (astrotactin 1)
- BHLHE41 (basic helix-loop-helix family member e41)
- BRINP2 (BMP/retinoic acid inducible neural specific 2)
- C15orf62 (chromosome 15 open reading frame 62)
- C1QTNF1 (C1q and TNF related 1)
- C3orf36 (chromosome 3 putative open reading frame 36)
- CACNA2D4 (calcium voltage-gated channel auxiliary subunit alpha2delta 4)
- CATSPERE (catsper channel auxiliary subunit epsilon)
- CFAP45 (cilia and flagella associated protein 45)
- CFAP46 (cilia and flagella associated protein 46)
- CHRNA2 (cholinergic receptor nicotinic alpha 2 subunit)
- CHST1 (carbohydrate sulfotransferase 1)
- CLDN11 (claudin 11)
- CNIH3 (cornichon family AMPA receptor auxiliary protein 3)
- CSF2 (colony stimulating factor 2)
- CSF3 (colony stimulating factor 3)
- CT62 (cancer/testis associated 62)
- CXCL3 (C-X-C motif chemokine ligand 3)
- DAZL (deleted in azoospermia like)
- DENND2A (DENN domain containing 2A)
- DNM1L (dynamin 1L)
- DRC10 (dynein regulatory complex subunit 10)
- EFCAB5 (EF-hand calcium binding domain 5)
- EIF2B2 (eukaryotic translation initiation factor 2B subunit beta)
- ETFBKMT (electron transfer flavoprotein subunit beta lysine methyltransferase)
- FZD8 (frizzled class receptor 8)
- GABBR2 (gamma-aminobutyric acid type B receptor subunit 2)
- GABRG3 (gamma-aminobutyric acid type A receptor subunit gamma3)
- GDNF (glial cell derived neurotrophic factor)
- GNAT1 (G protein subunit alpha transducin 1)
- GPR4 (G protein-coupled receptor 4)
- IL11 (interleukin 11)
- IL13RA2 (interleukin 13 receptor subunit alpha 2)
- IL1B (interleukin 1 beta)
- IL31RA (interleukin 31 receptor A)
- IL33 (interleukin 33)
- IPO8 (importin 8)
- KCNC4 (potassium voltage-gated channel subfamily C member 4)
- KCNQ1DN (KCNQ1 downstream neighbor)
- KIAA0586 (KIAA0586)
- KLHL42 (kelch like family member 42)
- KPLCE (KPRP N-terminal and LCE C-terminal like protein)
- KRT79 (keratin 79)
- LBX1 (ladybird homeobox 1)
- LINC01711 (long independently transcribed non-coding RNA 1711)
- LOC100128993 (uncharacterized LOC100128993)
- LOC100130815
- LOC100505562
- LOC100505572
- LOC100506521
- LOC100507224
- LOC100507267
- LOC100507568
- LOC158572
- LOC283867
- LOC284080
- LOC440900
- LOC574538
- LTBP2 (latent transforming growth factor beta binding protein 2)
- MED21 (mediator complex subunit 21)
- MPP4 (MAGUK p55 scaffold protein 4)
- NEBL (nebulette)
- NMNAT2 (nicotinamide nucleotide adenylyltransferase 2)
- NR2E3 (nuclear receptor subfamily 2 group E member 3)
- NT5C1A (5'-nucleotidase, cytosolic IA)
- NTN1 (netrin 1)
- NTNG1 (netrin G1)
- NTSR1 (neurotensin receptor 1)
- PANK2 (pantothenate kinase 2)
- PAPPA2 (pappalysin 2)
- PAX8 (paired box 8)
- PLIN1 (perilipin 1)
- PPP4R1L (protein phosphatase 4 regulatory subunit 1 like (pseudogene))
- PRAMEF11 (PRAME family member 11)
- PREX1 (phosphatidylinositol-3,4,5-trisphosphate dependent Rac exchange factor 1)
- PRKG2 (protein kinase cGMP-dependent 2)
- PROP1 (PROP paired-like homeobox 1)
- RASSF8 (Ras association domain family member 8)
- SCARF1 (scavenger receptor class F member 1)
- SEMG2 (semenogelin 2)
- SERPIND1 (serpin family D member 1)
- SIRPB1 (signal regulatory protein beta 1)
- SIRPD (signal regulatory protein delta)
- SMG7-AS1 (SMG7 antisense RNA 1)
- SMOX (spermine oxidase)
- SPATA4 (spermatogenesis associated 4)
- SPATA9 (spermatogenesis associated 9)
- STRA6 (signaling receptor and transporter of retinol STRA6)
- STX1A (syntaxin 1A)
- TCEA2 (transcription elongation factor A2)
- TEX44 (testis expressed 44)
- TEX55 (testis expressed 55)
- TIE1 (tyrosine kinase with immunoglobulin like and EGF like domains 1)
- UPP2 (uridine phosphorylase 2)
- VEPH1 (ventricular zone expressed PH domain containing 1)
- VIP (vasoactive intestinal peptide)
- WDR97 (WD repeat domain 97)
- XK (X-linked Kx blood group antigen, Kell and VPS13A binding protein)
- YARS2 (tyrosyl-tRNA synthetase 2)
- ZFP64 (ZFP64 zinc finger protein)
- ZNF410 (zinc finger protein 410)
- ZNF438 (zinc finger protein 438)
- ZNF479 (zinc finger protein 479)

Set: RKN SOFT TISSUE
